Compound: TEGLICAR
Species: Homo sapiens
Database: Probes & Drugs

Targets (4):
- CRAT (carnitine O-acetyltransferase): inhibitor
- CPT1A (carnitine palmitoyltransferase 1A): biochemical pActivity 6.17
- CPT2 (carnitine palmitoyltransferase 2): inhibitor; biochemical pActivity 6.8
- CPT1B (carnitine palmitoyltransferase 1B): biochemical pActivity 5.27
